Organism: Homo sapiens
Source: miEAA, miRBase Chromosomes precursor

microRNAs (69):
hsa-mir-608 hsa-mir-548q hsa-mir-4296 hsa-mir-7151 hsa-mir-3155b hsa-mir-606 hsa-mir-3158-2 hsa-mir-1296 hsa-mir-1265 hsa-mir-548f-1 hsa-mir-511 hsa-mir-3663 hsa-mir-7162 hsa-mir-8086 hsa-mir-4676 hsa-mir-548e hsa-mir-346 hsa-mir-7152 hsa-mir-378c hsa-mir-4482 hsa-mir-3157 hsa-mir-2110 hsa-mir-4678 hsa-mir-5699 hsa-mir-107
hsa-mir-4293 hsa-mir-548ak hsa-mir-4484 hsa-mir-4483 hsa-mir-4297 hsa-mir-4685 hsa-mir-4682 hsa-mir-146b hsa-mir-3944 hsa-mir-6715a hsa-mir-4481 hsa-mir-3158-1 hsa-mir-604 hsa-mir-1915 hsa-mir-3611 hsa-mir-1287 hsa-mir-6507 hsa-mir-3941 hsa-mir-4294 hsa-mir-6715b hsa-mir-4680 hsa-mir-4679-2 hsa-mir-605 hsa-mir-4675 hsa-mir-5100
hsa-mir-607 hsa-mir-3924 hsa-mir-6078 hsa-mir-609 hsa-mir-1307 hsa-mir-202 hsa-mir-3155a hsa-mir-9851 hsa-mir-4679-1 hsa-mir-3085 hsa-mir-936 hsa-mir-938 hsa-mir-3156-1 hsa-mir-4683 hsa-mir-603 hsa-mir-6072 hsa-mir-4295 hsa-mir-4681 hsa-mir-4480

microRNA set: Chromosome 10
